MTMR2
Homo sapiens, Harmonizome dataset NURSA Protein-Protein Interactions

myotubularin related protein 2. This gene is a member of the myotubularin family of phosphoinositide lipid phosphatases. The encoded protein possesses phosphatase activity towards phosphatidylinositol-3-phosphate and phosphatidylinositol-3,5-bisphosphate. Mutations in this gene are a cause of Charcot-Marie-Tooth disease type 4B, an autosomal recessive demyelinating neuropathy. Alternatively spliced transcript variants encoding multiple isoforms have been found for this gene. [provided by RefSeq, Aug 2011] (NCBI Entrez Gene Database, 8898)

Link: http://www.ncbi.nlm.nih.gov/gene/8898
Set type: interacting protein
Association: protein-protein associations by co-occurrence of proteins in complexes recovered using IP-MS
Measurement: protein complex by immuno-precipitation followed by mass spectrometry

Genes (4):
ABRAXAS2, DRC2, COX4I1, TRIM39
